Organism: Homo sapiens
Source: Harmonizome dataset GDSC Cell Line Gene Expression Profiles
Set type: cell line
Association: gene-cell line associations by differential expression of gene across cell lines
Measurement: gene expression by microarray

High expression (88):
DENND2A, SIGLEC15, ILK, DIPK1A, OXCT1, CCT5, WDR70, ADAM12, NUP155, MARCHF3, ADAMTS12, HAT1, TRAM2, ATXN1, HCCS, ANKRD1, ATG5, KCNMB1, VAMP7, OSMR, CILK1, NFE2L3, FARS2, RNF11, AOX1,
ERLIN1, PHF10, ORC3, RNF17, TNFRSF9, ULBP1, PDE10A, MAGEC2, NCBP2, EXOC2, S1PR5, TRIP13, TAGLN, CENPN, GLT8D2, PDCD6, CEMIP, SLC12A8, TTC33, TGFBR1, OGA, DROSHA, COMMD10, CNN1, PUDP,
PARVA, TWSG1, UBE3B, LPP, ACTA2, GDF5, PFKFB4, NCAPG2, TAB2, TARS1, ASTN1, TMED7, SDHA, PSMA1, NME7, IK, BAG2, KCTD20, MANEA, P3H1, FKBP14, DPT, PDGFRB, ARHGEF12, CLIC4,
SCG5, PLA2G15, LIMS1, DONSON, CTNNAL1, CDC50A, FBXW11, SCML1, RHOBTB3, ANTXR1, TIMM23, GAS6, MICAL2

Low expression (179):
ZBTB39 TSPYL2 MAGI2 METTL13 NELFA NUP58 ADAP1 CSPG5 ARMC7 NOL10 DLG3 ZNF174 ZNF236 ZNF500 NFX1 RBMX2 BMP8B NF1 DDX28 COX6A1 CBLB ACAD10 VWA1 TJP3 THADA
CLUH ADGRL3 IRAK3 ZNF576 POU6F1 ALDH5A1 COQ4 PIN1P1 ADCY1 GOLGA1 RNF113A ZNF668 DSPP VAMP8 AMHR2 CYBA SEMA3A SLC4A4 ZFP36L2 NR2E3 GAREM1 TBL3 HPGD SPAM1 CBX4
FLAD1 ITIH2 AKAP1 THUMPD1 SP2 ZNF189 MZF1 SACK1E TKFC MEF2C ETNK1 DDX42 CAPN9 UTP14C ANGEL2 PDIA2 GAA MARCKSL1 CAPN3 RPAP1 GPR21 TDRD3 NCOA2 PDE6B KAT7
TRIM33 GNAZ MPHOSPH10 ARNT SCYL3 SAFB2 RNF167 ARVCF ALDOB TLL1 NOL8 FLJ42627 LILRP2 PCGF1 CTSH MEPCE ADAR RAG2 TMC6 H2BC21 NCALD IFT140 ATP6V1G1 OGFR FRAT2
MLX MEF2D GTF3C2 WAS MED12 PDE8B SMPD2 CCDC59 CIB2 SCIN CORO7 SH3YL1 CLK2 LAMTOR2 APH1B RIBC2 DEDD MED13 EML2 TNFSF18 SLC4A1 TRIM66 GIT1 SETD1B CYTH2
SIGLEC1 DDX52 RNF39 AQR ZSCAN5A SEMA6D ZNF141 INTS6 FOXA1 PPP1R10 BRAP ZNF324B CCDC90B MRPL9 IQCK FBXO46 VPS28 TPSG1 RDH14 WBP2 ZNF148 GP1BA PRPF3 ZNF768 PCCA
POU3F2 PAM16 EIF4ENIF1 DAPK2 BPTF GNB1L NPHP1 USP32 SEPHS2 NME3 LOC647070 PPAN ZC3H3 PDE4A FOXN2 RASGRP2 POLR1G WDR5B GUCA1B TM7SF3 ABCA5 GGA3 PODNL1 LPAR2 DDX17
RARA PTPN9 CDS2 LRPPRC

Gene list: SK-MG-1
